Compound: Multihance
Species: Homo sapiens
Database: DSigDB
Evidence: text mining of abstracts

Genes named with it (2):
- CNR1 (cannabinoid receptor 1): PMID 20677278, 23146808, 22383237, 20638210, 23506523
- CYREN (cell cycle regulator of NHEJ): PMID 21264933, 24532903, 21691891, 21427349, 21777437, 19912078
